Organism: Homo sapiens
Source: DisGeNET, all sources
Class: Finding

Score 0.1 to 0.3 (11):
- DDOST (dolichyl-diphosphooligosaccharide--protein glycosyltransferase non-catalytic subunit)
- ELANE (elastase, neutrophil expressed)
- GFI1 (growth factor independent 1 transcriptional repressor)
- HNRNPK (heterogeneous nuclear ribonucleoprotein K)
- IDUA (alpha-L-iduronidase)
- SP110 (SP110 nuclear body protein)
- LEP (leptin)
- PIK3CD (phosphatidylinositol-4,5-bisphosphate 3-kinase catalytic subunit delta)
- SRP54 (signal recognition particle 54)
- UBE2A (ubiquitin conjugating enzyme E2 A)
- TCIRG1 (T cell immune regulator 1, ATPase H+ transporting V0 subunit a3)

Disease: Recurrent ear infections
UMLS: C0743360
